Organism: Homo sapiens
Source: ChIP-Atlas target genes
Method: ChIP-seq peaks within 1 kb of the transcription start site, averaged over public experiments; at most 1,000 genes are listed

Genes ranked by mean peak score (339):
NPAS4, XKR7, IQSEC3, MTRNR2L2, MTRNR2L8, HTR5A, CELSR3, L1CAM, RAB37, GLRA1, EPHA10, BARHL1, CPLX2, RANBP3, CHGB, LHFPL5, SNAP25, HPCA, NTSR2, ANKRD36C, RBM28, VGF, ABCC6, NPPB, STX16,
ENOSF1, CHRNB2, CDIP1, E2F6, DHRS4L2, ANKRD36, KDM3A, MAPK8IP2, STX18, CCDC92B, STAT3, TINF2, FANCL, CHGA, HDAC2, DTD2, ABCA3, MMP24, TIGD1, RPL31, EIF4E2, SLC12A5, PTPRS, UNC80, MED23,
MTF2, THUMPD3, RMDN2, SEC13, H4C12, DDX1, C14orf119, ACIN1, MRPL38, PTPRN, NCOA3, LRRC59, UBE2Q1, NFATC4, RSPH3, SLC39A3, EAPP, RPS7, HEMK2, LEMD3, SLBP, MOB4, IKZF3, WDR74, PEX3,
ADAT2, THOC3, EVI5, PCNA, PRKDC, MCM4, PIGF, CRIPT, EIF4A3, BRMS1L, RBBP9, POLR3D, NUF2, MRPL21, IGHMBP2, ZSCAN12, ZNF337, SNRPB, SLC25A21, SPOP, GRM1, SRRM3, DPY19L4, CDC16, PRKRA,
PJVK, ODC1, IRF9, TTC4, HEATR5A, ATAD2B, TCAIM, SMARCD2, RPL5, OXA1L, HSPE1-MOB4, HSPE1, HSPD1, HECTD1, TSEN54, TMEM242, KCNK12, CASKIN2, TOMM22, RTN3, EFTUD2, CHRM4, DNAAF19, SLC7A6OS, PRMT7,
MRPL40, ILF3, HIRA, PLEKHM3, NDUFS7, HBQ1, TM9SF1, SLC44A1, RBM12, CPNE1, WDR36, PMS2, MRPL44, GCFC2, AIMP2, KANSL3, NUP54, NHLRC1, DNER, CCDC126, LRRC37A3, LUC7L, FITM2, CMTR2, SEH1L,
PYURF, PIGY, MTIF2, HERC3, HDAC4, GNPDA2, RAB5IF, PAQR4, G6PC3, NID1, TRIP4, PCK2, NRL, POLR2J3, IPO4, ZER1, SCGN, PMVK, NME1-NME2, NME1, CPPED1, SAYSD1, NUBP1, MIPOL1, DHDDS,
TMEM18, PHF1, DIS3L2, ZSCAN30, NOL7, COMMD1, CCT4, RTF2, ZNF23, FAM110A, CEP295, AGGF1, ZC3H6, SKP1, DCP1A, WTAP, SOD2, ADGRG6, NDUFB2, KATNA1, GTF2H2C_2, GTF2H2C, GDAP1, FRA10AC1, DYNLT2,
RAD50, ERMARD, DCAF11, SNX17, RANBP2, MRPS17, EIF2B4, MRPL45, FUS, DHRS4L1, PSMD9, MRPS31, HPD, CCDC146, RLF, NOC3L, CKLF-CMTM1, CKLF, HDDC2, CCNL1, AARS2, UNC50, STAT1, PKP4, MIEN1,
COA5, STAM2, NDUFAB1, CASC3, RGPD8, RGPD6, RGPD5, RABGGTA, TBC1D15, SHQ1, VPS16, SRSF6, PCED1A, NAA20, GEMIN2, WDR11, SCAND1, NIP7, NEURL2, CTSA, COG8, SLX1B, SLX1A, PRKN, PACRG,
INO80C, DYNLRB2, BOLA2B, BOLA2-SMG1P6, BOLA2, AATF, NOP9, FAM120B, DHRS1, CZIB, NOL10, MTIF3, MRTFB, MBIP, ARL6IP1, ANKRD36B, MRPL3, MRPL19, DHRS4, DDX19B, VPS25, RFC1, DNAJA2, PRDX1, COG7,
PMS1, ORMDL1, AIP, POLR3E, ATR, CDC73, ZCCHC9, TRMT6, TMEM230, SLC25A51, MCM8, RPS15A, MRPL53, MFF, CDCA7, REXO5, GTF3C3, ERI2, AURKAIP1, MRPS5, ESYT3, DMAP1, STK36, RNF25, MPHOSPH10,
MCEE, H4C15, H4C14, DARS1, CIMIP6, ZNF593, COMMD8, C1orf232, ANKRD46, NBPF1, NANP, GMNN, YARS1, SDHAF3, S100PBP, PPIL2, GINS3, LATS1, L3MBTL1, EIF3CL, EIF3C, CAMLG, USP36, UQCC2, EXD1,
CHP1, PET117, KAT14, ZNF200, SETD6, SNRNP70, RABL2B, BOD1L1, YAE1, NUTM1, NOP10, NCOA5, RPS16, EIF2B3

Factor: PAWR (pro-apoptotic WT1 regulator)
